Gene list: GND1
Species: Saccharomyces cerevisiae
Database: YeastEnrichr library PPI Hubs BioGRID 2018
Set type: interaction partners of the named gene

Genes (55):
- ARO9 (aromatic-amino-acid:2-oxoglutarate transaminase)
- BRE5 (Bre5p)
- DHH1 (DExD/H-box ATP-dependent RNA helicase DHH1)
- ENT3 (Ent3p)
- ERB1 (ribosome biogenesis protein ERB1)
- ESP1 (separase)
- GND1 (phosphogluconate dehydrogenase (decarboxylating) GND1)
- GND2 (phosphogluconate dehydrogenase (decarboxylating) GND2)
- GTR1 (Rag GTPase GTR1)
- HAT2 (Hat2p)
- HEF3 (translation elongation factor EF-3)
- HSP82 (Hsp90 family chaperone HSP82)
- KIP3 (tubulin-dependent ATPase KIP3)
- LSM1 (Lsm1p)
- MDH1 (malate dehydrogenase MDH1)
- MGT1 (methylated-DNA--protein-cysteine methyltransferase)
- NAN1 (Nan1p)
- PAT1 (deadenylation-dependent mRNA-decapping factor PAT1)
- PHO85 (cyclin-dependent serine/threonine-protein kinase PHO85)
- PRP40 (snoRNA-splicing protein PRP40)
- PUF2 (Puf2p)
- PUF3 (mRNA-binding protein PUF3)
- RAD16 (DNA repair protein RAD16)
- RLP7 (Rlp7p)
- RPC40 (DNA-directed RNA polymerase core subunit RPC40)
- RPC82 (DNA-directed RNA polymerase III subunit C82)
- RPN1 (proteasome regulatory particle base subunit RPN1)
- RPN10 (proteasome regulatory particle base subunit RPN10)
- RPN11 (proteasome regulatory particle lid subunit RPN11)
- RPT5 (proteasome regulatory particle base subunit RPT5)
- RSP5 (NEDD4 family E3 ubiquitin-protein ligase)
- RVB1 (RuvB family ATP-dependent DNA helicase pontin)
- SAM50 (SAM complex subunit SAM50)
- SBP1 (Sbp1p)
- SEN15 (Sen15p)
- SHO1 (osmosensor SHO1)
- SLT2 (mitogen-activated serine/threonine-protein kinase SLT2)
- SPT2 (Spt2p)
- SSB1 (Hsp70 family ATPase SSB1)
- SSB2 (Hsp70 family ATPase SSB2)
- SSM4 (E3 ubiquitin-protein ligase SSM4)
- TIF4631 (translation initiation factor eIF4G)
- TMA46 (translation machinery-associated protein TMA46)
- TOM1 (E3 ubiquitin-protein ligase TOM1)
- UBC
- UBP10 (ubiquitin-specific protease UBP10)
- UBP3 (mRNA-binding ubiquitin-specific protease UBP3)
- UBR1 (E3 ubiquitin-protein ligase UBR1)
- ULP1 (SUMO protease ULP1)
- ULP2 (SUMO protease ULP2)
- URN1 (Urn1p)
- UTP9 (Utp9p)
- YCK1 (serine/threonine protein kinase YCK1)
- YPL150W (non-specific serine/threonine protein kinase)
- YPT7 (Rab family GTPase YPT7)
